Organism: Homo sapiens
Source: ChEA3 tissue library, cervix
Content: genes co-expressed with the factor in samples of this tissue

Co-expressed genes (300):
PPM1N SCUBE1 GBP1P1 ZNF578 FAM76A TRIM72 ALG14 FAM110D EFR3B LRRC37A HMGN1P14 SLC4A1 GDPGP1 SYCP3 CACNA1A PCNX2 LMO3 BROX CCNDBP1 AC074141.3 RP11-345J4.3 RIPPLY3 GPR35 DPP6 CNDP1
SLITRK1 RP1-34L19.1 GNPTAB RP5-994D16.11 SULT1A1 AC006509.7 BAG4 CNR2 MIR9-1HG PPIAL4G SLC25A48 ELAVL3 IL1RAPL1 CDKL1 ZNF75A UBTFL11 RAB12 KLLN C9orf78 SRGAP2B FGF8 ZNF66 RP11-628J14.1 ZSWIM1 FAM178B
PPARA RNASEH2B AMER3 ADCY9 ZNF333 GPLD1 TTC39C CELF5 LRRC19 U2AF1L4 OPRK1 NOVA1 PSG2 HNF1B CELF4 GPATCH2 CTC1 PARD6B SLC60A2P1 RP11-325O24.5 PAX5 CACNA1E MDGA2 RAB2B SLC15A1
SPATA4 FGF18 RP11-93O17.2 SERAC1 DCLRE1C LLNLF-187D8.1 FCGR2A KB-1980E6.2 USF1 SLC25A42 FOXB1 PDE11A MIXL1 PCDHB1 ABC7-42418200C9.1 ADAMTS18 RPS2P45 CNKSR2 ZNF610 RHD DAW1 PPIL6 EMCN AC008686.1 GRIA4
ZNF320 RPS3AP46 AC083899.1 TBR1 MON1B ENPP1 LRRC4C DOK2 AFMID MYO3B SYT14 NIFKP4 ASGR1 FAM234B GCM1 RP11-154D6.2 AC091493.1 KCNMB4 POU2F3 CTD-2062F14.2 AC004386.4 ATP8A2 PCDH9 SLC23A3 BTBD7P1
MTHFD2P1 FBXL17 CD180 MS4A10 ADRB1 RND1 HINT3 ZNF483 RP11-503N18.5 ZBTB20 RND2 FMR1 CD3G SHOX LYPD4 SLC26A4 RP11-451G4.2 ZNF285 MMACHC DPPA4 STAG2 ANKS4B SFI1 HES7 PRCP
TCEANC ZNF284 LGI1 GPM6B RP4-569D19.5 RSRC1 AGBL2 ZC2HC1C ZNF286B TNFRSF13C FAM124A MSX1 ICA1L ZNF570 RHOXF2B KXD1 TPSB2 KLHL33 ZNF652 CCNC CPEB1 AICDA ARHGAP44 ZNF688 ERBB3
SIAE ZNF546 BTN3A2 HP AL354828.1 KCNMB1 KLHDC1 PIGX COMP TMC5 RP11-350G24.2 GFAP PCDHGB6 PTGIR RP5-928E24.4 SCRG1 PGBD4 USP27X FAM117A RP11-788M5.3 HABP2 RP11-638L3.4 CT45A9 OR2A2 RNF5P1
CT45A8 DNAJB5P1 MYADML KRT18P36 ZNF683 ATP5MC2P4 BCLAF1P2 RP11-820K3.2 HMGN1P16 ZNF385D FOXJ1 RP1-203P18.1 EIF4BP7 ZNF268 ADD2 GAPDHP68 RPSAP6 SHROOM1 SLC41A2 HTATSF1P1 CBX3P9 SIX3 MARVELD3 IRX2 HMGB3P24
AARS1P1 ABC12-47043100G14.2 ABC9-43961700F1.1 ABCB10P1 ABHD17AP8 AC002127.2 AC004386.3 AC004866.1 AC005042.1 AC005176.3 AC005357.1 AC005626.3 AC006070.12 AC006133.3 AC006133.7 AC006328.1 AC006335.10 AC006335.6 AC006366.3 AC006390.4 AC006445.1 AC006499.9 AC006987.5 AC006989.2 AC007115.3
AC007274.2 AC007274.5 AC007322.1 AC007322.3 AC007322.5 AC007322.7 AC007742.3 AC007967.3 AC007967.4 AC008173.1 AC008622.1 AC008641.1 AC008746.10 AC008984.5 AC009121.1 AC009161.1 AC009237.13 LINC03052 AC009237.4 AC009237.5 AC009237.6 AC009491.1 AC009491.2 AC009494.3 AC009892.2
AC009892.5 AC009892.9 AC009947.2 AC009965.1 AC010086.5 AC010141.1 AC010141.4 AC010141.6 AC010141.8 AC010153.3 AC010518.2 AC010518.3 AC010655.1 AC010731.6 AC011233.2 AC011380.1 AC011998.2 AC012005.2 AC012075.1 AC012363.1 AC013269.5 AC013442.1 AC016694.2 AC016734.1 AC016907.2

Transcription factor: EMX2 (empty spiracles homeobox 2)
